resistance to chemicals: normal (4-nitroquinoline N-oxide)
Saccharomyces cerevisiae S288C, Saccharomyces Genome Database phenotype annotations

Parent terms: is a resistance to chemicals: normal

Genes whose perturbation gives this phenotype (32):
- ARO80 (Aro80p): null, systematic mutation set PMID:11943786
- ASG1 (Asg1p): null, systematic mutation set PMID:11943786
- ECM22 (Ecm22p): null, systematic mutation set PMID:11943786
- EDS1 (Eds1p): null, systematic mutation set PMID:11943786
- ERT1 (Ert1p): null, systematic mutation set PMID:11943786
- GSM1 (Zn(II)2Cys6 transcription factor GSM1): null, systematic mutation set PMID:11943786
- HAL9 (Hal9p): null, systematic mutation set PMID:11943786
- OAF3 (Oaf3p): null, systematic mutation set PMID:11943786
- PDR8 (Pdr8p): null, systematic mutation set PMID:11943786
- PUL4 (Pul4p): null, systematic mutation set PMID:11943786
- RDR1 (Rdr1p): null, systematic mutation set PMID:11943786
- RDS1 (Rds1p): null, systematic mutation set PMID:11943786
- RDS2 (gluconeogenesis transcription factor RDS2): null, systematic mutation set PMID:11943786
- RDS3 (U2 snRNP complex subunit RDS3): null, systematic mutation set PMID:11943786
- SEF1 (Sef1p): null, systematic mutation set PMID:11943786
- SIP4 (Sip4p): null, systematic mutation set PMID:11943786
- SMC5 (DNA repair ATPase SMC5): conditional, classical genetics, permissive temperature, wt levels of growth in the presence of DNA-damaging agent 4NQO in the S288C background in contrast t PMID:42597752
- STB4 (Stb4p): null, systematic mutation set PMID:11943786
- STB5 (Stb5p): null, systematic mutation set PMID:11943786
- TBS1 (Tbs1p): null, systematic mutation set PMID:11943786
- THI2 (Thi2p): null, systematic mutation set PMID:11943786
- TOG1 (Tog1p): null, systematic mutation set PMID:11943786
- UPC2 (Upc2p): null, systematic mutation set PMID:11943786
- URC2 (Urc2p): null, systematic mutation set PMID:11943786
- WAR1 (War1p): null, systematic mutation set PMID:11943786
- YJL206C (uncharacterized protein): null, systematic mutation set PMID:11943786
- YKL222C (uncharacterized protein): null, systematic mutation set PMID:11943786
- YLL054C (uncharacterized protein): null, systematic mutation set PMID:11943786
- YLR278C (uncharacterized protein): null, systematic mutation set PMID:11943786
- YPR196W (putative maltose-responsive transcription factor): null, systematic mutation set PMID:11943786
- YRM1 (Yrm1p): null, systematic mutation set PMID:11943786
- ZNF1 (DNA-binding domain containing protein): null, systematic mutation set PMID:11943786
